Organism: Homo sapiens
Source: Harmonizome dataset DISEASES Text-mining Gene-Disease Association Evidence Scores
Set type: disease
Association: gene-disease associations from automated text-mining of biomedical literature
Measurement: association by text-mining

Genes (87):
- AR (androgen receptor)
- SRY (sex determining region Y)
- SRD5A2 (steroid 5 alpha-reductase 2)
- HSD17B1P1 (hydroxysteroid 17-beta dehydrogenase 1 pseudogene 1)
- HSD17B3 (hydroxysteroid 17-beta dehydrogenase 3)
- ZFY (zinc finger protein Y-linked)
- AMH (anti-Mullerian hormone)
- SOX9 (SRY-box transcription factor 9)
- HSD3B1 (hydroxy-delta-5-steroid dehydrogenase, 3 beta- and steroid delta-isomerase 1)
- SHBG (sex hormone binding globulin)
- NCOA2 (nuclear receptor coactivator 2)
- NR5A1 (nuclear receptor subfamily 5 group A member 1)
- SPATA7 (spermatogenesis associated 7)
- GGN (gametogenetin)
- DBT (dihydrolipoamide branched chain transacylase E2)
- INHA (inhibin subunit alpha)
- CYP21A2 (cytochrome P450 family 21 subfamily A member 2)
- DMRT2 (doublesex and mab-3 related transcription factor 2)
- DMRT1 (doublesex and mab-3 related transcription factor 1)
- ZFX (zinc finger protein X-linked)
- FIGLA (folliculogenesis specific bHLH transcription factor)
- HSD17B6 (hydroxysteroid 17-beta dehydrogenase 6)
- GNRH1 (gonadotropin releasing hormone 1)
- RSPO1 (R-spondin 1)
- SPAG11A (sperm associated antigen 11A)
- KAT7 (lysine acetyltransferase 7)
- MAMLD1 (mastermind like domain containing 1)
- SPAG11B (sperm associated antigen 11B)
- NR6A1 (nuclear receptor subfamily 6 group A member 1)
- FGF9 (fibroblast growth factor 9)
- HARS1 (histidyl-tRNA synthetase 1)
- NNT (nicotinamide nucleotide transhydrogenase)
- TBX4 (T-box transcription factor 4)
- ECEL1 (endothelin converting enzyme like 1)
- BBS9 (Bardet-Biedl syndrome 9)
- LHCGR (luteinizing hormone/choriogonadotropin receptor)
- APOD (apolipoprotein D)
- ATAD3C (ATPase family AAA domain containing 3C)
- DLST (dihydrolipoamide S-succinyltransferase)
- RXFP2 (relaxin family peptide receptor 2)
- ESR1 (estrogen receptor 1)
- HDC (histidine decarboxylase)
- XG (Xg glycoprotein (Xg blood group))
- NR3C1 (nuclear receptor subfamily 3 group C member 1)
- POR (cytochrome p450 oxidoreductase)
- CYP19A1 (cytochrome P450 family 19 subfamily A member 1)
- PRM1 (protamine 1)
- AMELY (amelogenin Y-linked)
- AMHR2 (anti-Mullerian hormone receptor type 2)
- BEST1 (bestrophin 1)
- SOX5 (SRY-box transcription factor 5)
- WT1 (WT1 transcription factor)
- ARAF (A-Raf proto-oncogene, serine/threonine kinase)
- NR0B1 (nuclear receptor subfamily 0 group B member 1)
- AMELX (amelogenin X-linked)
- FOXL2 (forkhead box L2)
- POMC (proopiomelanocortin)
- TSPY1 (testis specific protein Y-linked 1)
- MEA1 (male-enhanced antigen 1)
- CTRL (chymotrypsin like)
- ATL1 (atlastin GTPase 1)
- DHH (desert hedgehog signaling molecule)
- SET (SET nuclear proto-oncogene)
- PIAS3 (protein inhibitor of activated STAT 3)
- WNT7A (Wnt family member 7A)
- HOXA5 (homeobox A5)
- TSPY3 (testis specific protein Y-linked 3)
- TSPY10 (testis specific protein Y-linked 10)
- FRY (FRY microtubule binding protein)
- SOX3 (SRY-box transcription factor 3)
- PON3 (paraoxonase 3)
- GUSB (glucuronidase beta)
- FHL1 (four and a half LIM domains 1)
- ELP1 (elongator acetyltransferase complex subunit 1)
- TNFRSF4 (TNF receptor superfamily member 4)
- ALPG (alkaline phosphatase, germ cell)
- POU5F1B (POU class 5 homeobox 1B)
- ALPP (alkaline phosphatase, placental)
- ALPL (alkaline phosphatase, biomineralization associated)
- CES1 (carboxylesterase 1)
- IGFBP5 (insulin like growth factor binding protein 5)
- TBX3 (T-box transcription factor 3)
- ESR2 (estrogen receptor 2)
- EED (embryonic ectoderm development)
- CST4 (cystatin S)
- INSL3 (insulin like 3)
- POU5F1 (POU class 5 homeobox 1)

Gene list: hermaphroditism
